Transcription factor: Max (Max protein) (part 3 of 5)
Species: Mus musculus
Database: UniBind robust binding sites
Method: ChIP-seq peaks with a well-placed motif match, within 1000 bases of a transcription start site; from most of the collection's experiments

Genes with a site, most supported first, continued:
Fblim1, Efhd2, Gm29367, Tnfrsf8, Tardbp, Dnajc11, Nol9, Tas1r1, Nphp4, Dffb, Cep104, Pank4, Slc35e2, Vwa1, Plekhn1, Akap9, Cyp51, Steap1, Sema3d, Sema3a, Cacna2d1, Gnai1, Orc5, 6030443J06Rik, Kmt2e,
Hycc1, Klhl7, Cdk5, Fastk, 1700096K18Rik, Rnf32, Ost4, Cgref1, Mpv17, ENSMUSG00000101678, Gtf3c2, Prr14l, Maea, Slbp, ENSMUSG00000106834, Poln, Haus3, Tnip2, Htt, Rgs12, Tbc1d14, Bloc1s4, Gm43701, Wfs1, Evc2,
Tbc1d1, Tlr6, Lias, Rpl9, Smim14, Gm43552, ENSMUSG00000107195, Ube2k, ENSMUSG00000106978, Apbb2, Atp8a1, Gm5108, Nfxl1, Tec, Tmem165, Clock, Gm7467, Adamts3, Ankrd17, Mthfd2l, G3bp2, Cnot6l, Lin54, ENSMUSG00000088742, Mrps18c,
Helq, Gm43511, Arhgap24, ENSMUSG00000099061, Gm29464, Zfp644, Gm28039, Cdc7, Brdt, Glmn, Rpap2, A430073D23Rik, Fbrsl1, Chek2, Hscb, Ttc28, Tpst2, Coro1c, Mmab, Mvk, Rnf10, ENSMUSG00000094377, ENSMUSG00000096243, Bicdl1, Vsig10,
ENSMUSG00000072688, Rfc5, ENSMUSG00000086075, Fbxw8, Tbx3, Tmem116, Erp29, Ppp1cc, Pptc7, Arpc3, Anapc7, Camkk2, Gm43684, Gm42651, Cdk2ap1, Ncor2, Rcc1l, B230377A18Rik, Limk1, Tmem270, Wbscr25, Fzd9, Prkrip1, Sh2b2, 4933404O12Rik,
Srrt, Trip6, ENSMUSG00000106237, ENSMUSG00000105408, Mepce, Mblac1, Fam20c, Pdgfa, Cox19, Micall2, Mrm2, Nudt1, Ttyh3, Amz1, Radil, Zfp12, Zfp316, BC030343, Rac1, Eif2ak1, Ccz1, ENSMUSG00000093856, Bhlha15, Arpc1b, Usp12,
ENSMUSG00000104845, Pomp, Slc7a1, Tex26, Vps50, Casd1, Ica1, Smim30, 1110019D14Rik, Mdfic, Tes, Gm15473, Ndufa5, Asb15, Calu, Slc23a4, Nup205, Zc3hav1, Parp12, 4930599N23Rik, Agk, Casp2, Zyx, Tpk1, Zfp783,
Zfp777, ENSMUSG00000092928, Zfp746, Snx10, Hoxa4, Hibadh, Fkbp9, Tigd2, Gng12, ENSMUSG00000053442, Serbp1, Mrpl35, St3gal5, Tgoln1, Tmsb10, Gcfc2, Mogs, Dguok, Nagk, Cct7, Pradc1, Timcc, Pcyox1, Isy1, Rab7,
ENSMUSG00000108010, Eefsec, ENSMUSG00000107561, Sec61a1, Gm44430, ENSMUSG00000045095, Lrig1, Tmf1, Crbn, Sumf1, Itpr1, Brpf1, Gm43935, Creld1, Hrh1, Tsen2, Raf1, ENSMUSG00000107994, Rpl32, Snora7a, Gm43863, Adipor2, Kdm5a, ENSMUSG00000055818, Zfp384,
Fkbp4, Gm10069, Gabarapl1, ENSMUSG00000097675, Magohb, Gm44958, Etv6, Cdkn1b, Lockd, Bcat1, Ccdc91, ENSMUSG00000072660, Tsen34, Mboat7, Ppp6r1, Gm44878, Kmt5c, Gm24537, Epn1, Zfp667, Zscan18, ENSMUSG00000109594, Zfp110, Zscan22, Ap2s1,
Gng8, Six5, Qpctl, Snrpd2, Gipr, Vasp, Ppp1r37, Pvr, ENSMUSG00000090075, Kcnn4, Pinlyp, Xrcc1, Rps19, Gsk3a, Pafah1b3, Prr19, 4732471J01Rik, Ccdc97, Itpkc, ENSMUSG00000084974, Sptbn4, Blvrb, Fbxo17, Map4k1, Eif3k,
Yif1b, Zfp84, Zfp790, Zfp420, Zfp382, Zfp146, Gm5113, E130208F15Rik, Arhgap33, Psenen, U2af1l4, Gm49396, Zbtb32, Pdcd2l, Cep89, Rgs9bp, Dpy19l3, Zfp788, Zfp141, Zfp715, Shank1, Josd2, Emc10, Garin5a, ENSMUSG00000003271,
ENSMUSG00000109602, Saal1, Uevld, Spty2d1, Gm32031, Nav2, Atp10a, Tm2d3, Synm, Gm45102, Igf1r, Chaserr, AU020206, Polg, ENSMUSG00000108599, Zfp710, Idh2, Vps33b, Rccd1, Gm44851, Pde8a, 3110040N11Rik, Gm45845, Gm45016, Crebzf,
Ankrd42, Gm37008, Ndufc2, Ints4, Aqp11, Gm44507, Lrrc32, Gdpd5, Rps3, Snord15a, Rab6a, ENSMUSG00000110195, Numa1, Xntrpc, Rnf121, Xndc1, Pgap2, Gm23100, Ctr9, Gm45155, Rexo5, Eri2, Ndufab1, Plk1, ENSMUSG00000086942,
Cacng3, Sbk1, Tufm, Atxn2l, Nupr1, Mapk3, Aldoa, Zfp768, Zfp668, Gm21974, Vkorc1, Fus, Zfp696, Bag3, Inpp5f, Sec23ip, Gm44672, Gm10584, Adam12, Zfp511, Tubgcp2, B4galnt4, Pnpla2, Cd151, Chid1,
Ascl2, Kcnq1ot1, Nadsyn1, Dhcr7, Ccnd1, Arhgef18, Stxbp2, Snapc2, Ctxn1, Ccl25, Elavl1, Arglu1, Mir7654, Abhd13, Lig4, Ankrd10, Mir7238, Rasa3, Cln8, Arhgef10, 2610005L07Rik, Kat6a, Golga7, Gm45412, Fnta,
Eif4ebp1, Leprotl1, Vps37a, Cnot7, Cfap97, Ing2, ENSMUSG00000074357, Tenm3, Mfap3l, ENSMUSG00000109930, Cpe, Msmo1, Zfp930, Zfp869, Atp13a1, Zfp866, Tssk6, Slc25a42, ENSMUSG00000087408, Rex1bd, Isyna1, Mpv17l2, Ifi30, ENSMUSG00000110575, Map1s,
Myo9b, Haus8, Bst2, Zfp709, Zfp882, Hmgxb4, Lsm6, Smarca5, Noazfp, Prkaca, Gm37352, G430095P16Rik, Rad23a, Syce2, Rtbdn, Trir, Wdr83, Wdr83os, Man2b1, Gpt2, Neto2, Mir8109, Adcy7, Gm6658, Ciapin1,
Coq9, Cmtm3, Nae1, Ca7, Tmem208, Fbxl9, Gfod2, Nutf2, ENSMUSG00000110586, Psmb10, Smpd3, Zfp90, Nfat5, Txnl4b, Dhx38, Exosc6, Zfp1, Gabarapl2, Kars1, Terf2ip, Dynlrb2, Gse1, Irf8, ENSMUSG00000097812, Gm37497,
Mir7237, Snai3, Aprt, Cdh15, Cdk10, Tcf25, Rhou, Ccsap, Pgbd5, Trim67, Sipa1l2, Map10, Ntpcr, Gm45746, Fam76b, Slc36a4, Zfp317, Fbxl12, Ubl5, Shfl, Eif3g, Dnmt1, Raver1, ENSMUSG00000086016, ENSMUSG00000111497,
ENSMUSG00000097439, Kri1, Prkcsh, Odad3, Ecsit, Zfp809, Eepd1, Dcps, Stt3a, Gm26787, Nectin1, Gm48853, H2ax, ENSMUSG00000105072, Slc37a4, Gm47204, Sdhd, Timm8b, Ddx10, Poglut3, Nrg4, Tmem266, Scaper, Gm7435, Snupn,
Ulk3, Ubl7, Uaca, ENSMUSG00000094201, Dis3l, Dennd4a, Ints14, Pdcd7, Spg21, Gm17749, Dapk2, Rora, Gtf2a2, Mindy2, Adam10, Polr2m, Leo1, Lysmd2, Fbxo9, Ddx43, ENSMUSG00000090724, Cgas, Slc17a5, Cd109, Cox7a2,
Sh3bgrl2, Rwdd2a, Pgm3, Snhg5, Plod2, Dipk2a, Paqr9, Cep70, Gm38327, Nck1, Ryk, Uba5, Acad11, Dcaf1, Mapkapk3, Tusc2, Mon1a, Rnf123, 4930447F24Rik, Arih2, Cdc25a, Nbeal2, Lrrfip2, Gm16295, Ctdspl,
Exog, 4930516B21Rik, Scn5a, Eif1b, D830035M03Rik, ENSMUSG00000110730, Ctnnb1, Abhd5, 1110059G10Rik, Kif15, Tmem158, Ccdc22, Gm36995, Pim2, Ftsj1, Lonrf3, Nkrf, Cul4b, Mcts1, Zdhhc9, Slc25a14, Firre, Phf6, Pabir2, Xlr,
Mtmr1, Irak1, Mir718, Mir5132, Emd, Rpl10, F8, Fundc2, ENSMUSG00000048709, Pdk3, Zfx, Fam90a1b, Apoo, Eda2r, Foxo4, Uprt, Tsc22d3, Ammecr1, Gnl3l, Fam120c, A230072E10Rik, Kdm5c, Rbbp7, Prps2, Npbwr1,
Rb1cc1, ENSMUSG00000090031, ENSMUSG00000102706, Sgk3, Tcf24, ENSMUSG00000104025, Prex2, Rpl7, Ube2w, Gm38342, Mir206, Lincmd1, Gm9884, Khdrbs2, Kansl3, Cnnm4, Ankrd39, Fam178b, Actr1b, Inpp4a, Cracdl, Tsga10, Gm26805, Lonrf2, ENSMUSG00000102676,
Slc67a2, Ercc5, Nab1, Pgap1, Ankrd44, Boll, 1700066M21Rik, 4930558J18Rik, Ppil3, Nif3l1, Gm20257, Trak2, Als2, Abi2, Raph1, Zdbf2, ENSMUSG00000087561, ENSMUSG00000092705, Klf7, Mettl21a, Gm28982, Fzd5, Pikfyve, ENSMUSG00000101387, Fn1,
Apol7d, Mreg, ENSMUSG00000094050, ENSMUSG00000110712, Rpl37a, Aamp, Tmbim1, Ctdsp1, Tuba4a, Des, Stk11ip, Sgpp2, Ap1s3, Mff, ENSMUSG00000097564, Gm47791, Mir8096, Cab39, Itm2c, 2810459M11Rik, Psmd1, B3gnt7, Gm28626, Dis3l2, Dnajb3,
Agap1, Cops8, Gm28199, Ube2f, Klhl30, Gm29101, Kif1a, St8sia4, Phlpp1, Gm20753, Cdh7, Dsel, Gm28189, Clasp1, Gli2, Epb41l5, Ptpn4, ENSMUSG00000101386, Htr5b, Rab3gap1, Zranb3, R3hdm1, Cxcr4, Mapkapk2, Srgap2,
Fam72a, Slc45a3, Gm29103, Klhdc8a, Tmcc2, Gm37368, Gm38140, Cyb5r1, Syt2, Ptpn7, Nav1, Csrp1, Phlda3, Tmem9, ENSMUSG00000104509, ENSMUSG00000104360, Gm4258, Zbtb41, Ptgs2, Ptgs2os, Tpr, Odr4, Niban1, Gm46246, A830008E24Rik,
Stx6, Tor1aip1, Cryzl2, Brinp2, Rabgap1l, Gm24988, Zbtb37, Gas5, Gm26224, Cenpl, Dars2, Pigc, Gm38304, Scyl3, Atp1b1, Tiprl, Mpzl1, Mael, Ildr2, ENSMUSG00000091393, Fam78b, Gm16701, Gm37982, Uck2, ENSMUSG00000102909,
Pbx1, Nuf2, Uap1, Gm37748, Fcrlb, ENSMUSG00000099119, Tomm40l, Arhgap30, Cd48, ENSMUSG00000103083, Pex19, Dcaf8, Rgs7, Pld5, Sdccag8, Cep170, Desi2, 4930527J03Rik, Hnrnpu, Kif26b, Sccpdh, Lin9, Acbd3, Tmem63a, Gm5533,
Susd4, Mia3, Hlx, Bpnt1, Lyplal1, D1Pas1, Gm37912, Kctd3, Batf3, Atf3, Nenf, Lpgat1, Traf5, Gm26879, Rcor3, Gm10516, Gm37055, A730013G03Rik, Gm15867, Cd46, Ppp1r14c, Zbtb2, Syne1, Cnksr3, Nup43,
Ppil4, Ginm1, Ust, Stxbp5, ENSMUSG00000112146, Epm2a, Utrn, Fuca2, Adat2, Pex3, Adgrg6, ENSMUSG00000111888, Ect2l, Hbs1l, Sgk1, Stx7, Arhgap18, Ncoa7, Rnf217, Calhm6, Tspyl1, Fam229b, Fyn, Cdk19, ENSMUSG00000038491,
Fig4, Armc2, 1700016J18Rik, Snx3, Qrsl1, Rtn4ip1, Crybg1, Lin28b, Sim1, Gopc, Lims1, Micu1, Ddit4, Pald1, D830039M14Rik, Rufy2, Herc4, ENSMUSG00000045391, Gm31763, Ank3, ENSMUSG00000052426, ENSMUSG00000037747, Gm33979, Bicc1, Ube2d1,
Rab36, Lrrc75b, Zfp280b, Dip2a, Adarb1, Itgb2, Pttg1ip, Gm47992, ENSMUSG00000112641, Gm30400, Tektl1, Gm47015, Madcam1, Cdc34, Kiss1r, Tmem259, Stk11, Pwwp3a, Rps15, 2310011J03Rik, Atp8b3, Lmnb2, Slc39a3, Zbtb7a, Dapk3,
Fzr1, Mir1191b, Ncln, Zfp873, BC024063, ENSMUSG00000112110, Gm4924, Nfyb, Slc41a2, Appl2, Nuak1, Gm47962, ENSMUSG00000112326, Gm15990, Gnptab, Sycp3, Ikbip, Apaf1, Slc25a3, Elk3, Fgd6, Vezt, Gm49628, Nudt4, Gm47725,
ENSMUSG00000117008, Btg1, ENSMUSG00000112082, Gm15666, Myf5, Krr1, Atxn7l3b, ENSMUSG00000097185, Taf7l2, Kcnmb4, Kcnmb4os2, ENSMUSG00000112242, Rap1b, Helb, Irak3, Gm38289, Lemd3, Ctdsp2, B4galnt1, Ddit3, ENSMUSG00000092384, LOC139637967, Stat6, Prim1, Esyt1,
Gm29585, Gm26876, Cdk2, Gm18755, Drg1, Rnf185, 8430429K09Rik, Tcn2, Pes1, Sf3a1, Ccdc157, Lif, Hormad2, Gm25142, Kremen1, Gm11962, Dbnl, Aebp1, Ccm2, Gm24000, Adcy1, Igfbp3, Hus1, Cobl, Egfr,
Fbxo48, Eldr, C1d, Etaa1, ENSMUSG00000086468, Spred2, Gm12052, Fam161a, Usp34, Pus10, Pex13, Cfap36, Fem1al, Cimip6, Asb3, Erlec1, 4930524B15Rik, Mpg, Nprl3, Hbq1a, Fbxw11, Spdl1, Wwc1, Tenm2, Ccnjl,
Lsm11, Sox30, Adam19, Ifi47, ENSMUSG00000082116, Zfp62, Mgat1, Tbc1d9b, Gm26542, Trappc2b, Zcchc10, Slc22a5, Fnip1, Rapgef6, Cdc42se2, Tnip1, Gm2a, Faxdc2, Rnf187, Trim17, H2ac25, H2bc26, Mrpl55, 2610507I01Rik, 2310033P09Rik,
ENSMUSG00000072898, Flii, Slc47a2, Slc47a1, Prpsap2, Specc1, Zswim7, Ttc19, ENSMUSG00000085532, Hs3st3b1, Cox10, ENSMUSG00000087497, Map2k4, Adprm, Sco1, Myh10, Ndel1, Rpl26, Tmem107, Vamp2, Kcnab3, Polr2a, Plscr3, Kctd11, Mir6924,
Pimreg, Smtnl2, Ube2g1, Sgsm2, Hic1, Serpinf1, Gm12336, Prpf8, Pitpna, Crk, Liat1, Cpd, Slc6a4, Coro6, Trp53i13, Nufip2, Myo18a, Sez6, Fam222b, Ksr1, Rab11fip4os1, Utp6, Crlf3, Tefm, Zfp207,
Psmd11, Myo1d, Tmem98, Gm38577, Rffl, AA465934, Heatr6, Dusp14, Ca4, Med13, Mir21a, Vmp1, Ptrh2, Coil, Trim25, Pctp, Spag9, B230206L02Rik, Xylt2, Gm11542, Dlx3, Igf2bp1, Gm29202, Gm37179, ENSMUSG00000098425,
Snf8, ENSMUSG00000047988, Cisd3, Lasp1, Stac2, Med1, Cdk12, Cdc6, ENSMUSG00000086163, Jup, Fkbp10, Acly, Rab5c, Stat5b, Retreg3, Tubg1, Tubg2, Ramp2, Arl4d, Lsm12, Hrob, Ubtf, Fam171a2, Meioc, Spata32,
Cdc27, Myl4, ENSMUSG00000082706, Ace, Strada, Tex2, Polg2, Pitpnc1, Helz, Cep112, Rgs9, Sox9, Ttyh2, Nherf1, Fdxr, Hid1, Recql5, Sap30bp, Unk, Mrpl38, Fbf1, Ubald2, Ube2o, St6galnac2, Mxra7,
Mfsd11, Septin9, Tha1, Socs3, Eif4a3, Mir1932, Rnf213, Rptor, Chmp6, Tepsin, Ndufaf8, Faap100, Nploc4, Notum, Rac3, Tex19.2, Tex19.1, Metrnl, Ptchd3, Gm15643, Adcy3, Ncoa1, Atad2b, Wdr35, Vsnl1,
Ddx1, Ntsr2, Greb1, Slc66a3, Kcnf1, Pdia6, Gm49326, Zfp996, ENSMUSG00000113570, Gm49697, 1700030C10Rik, Mboat2, 2900060N12Rik, Rnaseh1, Gm48117, Polr1f, Bzw2, Ankmy2, Immp2l, Pnpla8, Gm47096, Stxbp6, Ap4s1, Baz1a, Gm20403,
Mettl28, Srp54a, ENSMUSG00000112348, Insm2, Brms1l, Ttc6, Rpl10l, Klhdc2, Nemf, ENSMUSG00000114028, 4930447C04Rik, Ppp2r5e, ENSMUSG00000073000, Plek2, Plekhh1, Pigh, Actn1, Gm26796, S2bpcox16, Synj2bp, Gm17191, ENSMUSG00000091947, Med6, Gm49654, Map3k9,
ENSMUSG00000113303, Sipa1l1, Dpf3, Riox1, Gm26571, Acot1, Aldh6a1, Lin52, Ltbp2, Fcf1, Arel1, Dlst, Rps6kl1, Eif2b2, Zc2hc1c, Jdp2, Batf, Ahsa1, Vipas39, ENSMUSG00000106561, Snw1, Dio2, Gm26512, Tshr, Cep128,
Kcnk10, Ptpn21, Zc3h14, Gm26839, Nrde2, Gpr68, Tc2n, Golga5, Otub2, Tcl1, Tunar, Vrk1, Setd3, Hhipl1, ENSMUSG00000097847, Begain, Gm26912, Tecpr2, Cinp, Traf3, Gm266, Mark3, 2810029C07Rik, Ppp1r13b, ENSMUSG00000113830,
Vipr2, Itgb8, ENSMUSG00000096107, 2810429I04Rik, Klf6, Larp4b, Ryr2, Actn2, Lgals8, Edaradd, Hecw1, Psma2, Mrpl32, Mplkip, Sugct, Cdk13, Epdr1, Sfrp4, Zscan12, Nkapl, H4c11, H2ac15, H2bc15, ENSMUSG00000105580, Zfp184,
Gm11280, Prss16, ENSMUSG00000104750, H4c8, Gm11335, H3c8, Hfe, H4c1, H2bc1, H2ac1, ENSMUSG00000105874, ENSMUSG00000085603, BC005537, Nrsn1, ENSMUSG00000113216, Exoc2, ENSMUSG00000056257, Gmds, ENSMUSG00000113965, Serpinb9, Nqo2, Bphl, 4930447K03Rik, Slc22a23, Gm15908,
Fars2, Lyrm4, Gm29458, Snrnp48, Gm47061, Tmem14c, Nedd9, Tmem170b, Edn1, Gfod1, Gm47781, Dtnbp1, Nhlrc1, Fam120a, Ogn, Spin1, Gm26651, Arl10, Uimc1, Dbn1, Macroh2a1, Neurog1, Slc25a48, Gkap1, Kif27,
Qng1, Ntrk2, Gm46419, Gas1, Gm48488, Platr25, ENSMUSG00000096098, Rslcan18, Zfp729b, ENSMUSG00000044081, Zfp65, Zfp493, ENSMUSG00000113909, Tert, Nkd2, Gm15912, Exoc3, Gpr150, Arsk, Skic3, ENSMUSG00000089827, 9330111N05Rik, Gm4211, Mef2c, Gm55122,
Tmem161b, A230107N01Rik, Tmem167, Xrcc4, Fam151b, Zfyve16, Tent2, Gm47216, Scamp1, Ap3b1, Gm9776, Sv2c, ENSMUSG00000100475, Ankrd31, Fcho2, Ccdc125, Gm37830, Gm54655, Shisal2b, Rnf180, Gm48684, Mir1904, Ddx4, Flnb, Pdhb,
Fhit, Cep15, Gm49355, Lrrc3b, B230110C06Rik, Rarb, Gm48162, Rpl15, Nkiras1, Nid2, Gng2, Ecd, Fam149b, Mrps16, Ppp3cb, 1810062O18Rik, Gm37590, Rps24, Anxa11, Slmap, Arhgef3, Erc2, Dcp1a, Prkcd, Dnah1,
Gm49217, Sh3bp5, Eaf1, Mettl6, Hacl1, Btd, Gm49387, Arhgap22, Bmpr1a, Ccser2, Ghitm, Tspan14, Gm49087, ENSMUSG00000115100, Samd4, Fbxo34, Gm37194, Rnase4, Ang, Chd8, Gm43766, ENSMUSG00000105501, Mmp14, Prmt5, Rnf212b,
ENSMUSG00000100162, Jph4, Sdr39u1, Cpap, 2410022M11Rik, Zmym2, Shisa2, Tnfrsf19, Trim13, Dleu7, Gata4, Tdh, Gm48449, Esco2, Dock5, Nefl, Ppp3cc, Piwil2, ENSMUSG00000077577, Dmtn, Mlnr-ps, Fndc3a, Slc25a30, Gm30246, Enox1,
Dnajc15, Tnfsf11, Wbp4, Klf12, ENSMUSG00000088971, Mir5130, Kctd12, Pou4f1, Ndfip2, ENSMUSG00000115548, Trim52, Slitrk5, Uggt2, Gm16835, Stk24, Tm9sf2, ENSMUSG00000085615, Tmtc4, Rimoc1, Gm2093, Rpl37, Dab2, Cplane1, Lmbrd2, Skp2,
Dnajc21, Brix1, Rad1, Cdh18, Retreg1, Zfp622, Ank, Cpq, Matn2, Rgs22, Gm16136, Gm35019, Gm8705, Azin1, Gm49077, 2310043O21Rik, Gm49097, ENSMUSG00000115070, Fzd6, ENSMUSG00000097875, Lrp12, Oxr1, ENSMUSG00000097232, Gm24751, Angpt1,
ENSMUSG00000097805, Kcnv1, Eif3h, Aard, Ext1, Derl1, Tmem65, ENSMUSG00000097493, Myc, Tg, Ccn4, ENSMUSG00000101132, Gm37042, Zfp41, Iqank1, Scrib, Sharpin, Maf1, Scx, Scrt1, Tonsl, Zftraf1, Foxh1, Lrrc14, Recql4,
Commd5, 1110038F14Rik, Ift27, Pvalb, Rac2, Mfng, H1f0, Gm49544, Galr3, Kcnj4, Dmc1, Tomm22, Dnal4, Syngr1, Mief1, Tnrc6b, Gm49512, Xpnpep3, St13, L3mbtl2, Mei1, Shisa8, Septin3, Wbp2nl, Ndufa6,
Gm29019, Arfgap3, Pacsin2, Bik, Samm50, Prr5, 5031439G07Rik, Ribc2, Smc1b, Atxn10, Wnt7b, Lncppara, Ppara, Ttc38, Celsr1, Tafa5, Brd1, Creld2, Alg12, ENSMUSG00000093394, Mov10l1, Dennd6b, Adm2, Syce3, Mapk8ip2,
Shank3, Kif21a, Ano6, Gm49173, Tmem106c, Pfkm, Asb8, Ddx23, Arf3, Wnt10b, Ddn, ENSMUSG00000097414, Dnajc22, ENSMUSG00000095635, Tmbim6, Bcdin3d, ENSMUSG00000116311, Smagp, Bin2, Krt80, Tns2, Spryd3, Myg1, Sp1, Calcoco1,
Hoxc13, Hoxc9, Pde1b, Crebbp, Adcy9, ENSMUSG00000008658, Atf7ip2, Ciita, Rmi2, Litaf, Cpped1, Ercc4, A930007A09Rik, Mpv17l, Nde1, Dnm1l, Fgd4, Ypel1, Hic2, Gm49573, Snap29, Pi4ka, Crkl, Thap7, Gm49785,
Slc7a4, Map6d1, ENSMUSG00000116913, Psmd2, Magef1, Ehhadh, Fetub, Eif4a2, Rfc4, ENSMUSG00000116733, Bcl6, Gm37419, Ccdc50, Fgf12, Gm26569, 9030404E10Rik, Fam43a, Pigz, Gm49731, Rnf168, Ubxn7, Lmln, Snx4, Slc12a8, Parp14,
Parp9, Dtx3l, Fam162a, Mix23, Polq, Ndufb4, Gm9968, Spice1, Gtpbp8, Abhd10, Ift57, ENSMUSG00000022639, Alcam, ENSMUSG00000102101, Tfg, Filip1l, Cpox, Crybg3, Arl6, 4930547E14Rik, Epha6, ENSMUSG00000089685, Usp25, Mir99ahg, Ltn1,
Bach1, Mis18a, Ifnar1, Itsn1, Mrps6, Slc5a3, Gm49711, Hlcs, 1600002D24Rik, Fam3b, Ripk4, C2cd2, B230307C23Rik, ENSMUSG00000097874, Arid1b, Synj2, Tmem181a, Dynlt1f, Rsph3a, Gm1604a, Prr18, Prkn, Pacrg, Pnldc1, Gm34510,
Dact2, 1600012H06Rik, Chd1, Zfp53, 9330136K24Rik, Gm7072, Zfp946, 6330415G19Rik, Tnfrsf12a, Prss41, Atp6v0c, Ccnf, Pkd1, Npw, Spsb3, Nubp2, Cacna1h, Fbxl16, Nhlrc4, Rab11fip3, Tcp11, Gm50238, Srsf3, Gm16196, BC004004,
ENSMUSG00000117592, Gm36199, ENSMUSG00000117575, Rnf8, ENSMUSG00000098374, ENSMUSG00000117376, Cmtr1, Gm50017, Sik1, Pdxk-ps, A530088E08Rik, Zfp871, ENSMUSG00000091968, 9130008F23Rik, Ptchd4, ENSMUSG00000089849, ENSMUSG00000073394, Mrpl14, Tmem63b, Zfp318, Cul9, Ubr2, Trerf1, AI661453, Cimip3,
Frs3, Gm21981, Nfya, Oard1, Mocs1, Gm20540, Dazl, Kcnh8, Gm27217, Chaf1a, Micos13, Ndufa11, Vmac, Efna5, Fer, A930002H24Rik, Man2a1, Ppp4r1, Twsg1, Mtcl1, Gm49937, Rab12, Zbtb14, Lclat1, Gm25406,
Galnt14, Dpy30, Yipf4, Gm50020, Ltbp1, Rasgrp3, Strn, Gm37555, Gm49985, Hnrnpll, Gemin6, Arhgef33, Gm10190, Map4k3, ENSMUSG00000054957, Kcng3, Mta3, Srbd1, Rhoq, ENSMUSG00000117361, Msh2, Kcnk12, Fbxo11, Gtf2a1l, Nrxn1,
ENSMUSG00000071033, ENSMUSG00000105477, Kif5b, ENSMUSG00000117519, Gm18763, Colec12, Greb1l, Mib1, Cables1, Mir1901, ENSMUSG00000097440, Cdh2, Gm10269, B4galt6, Nol4, Zfp24, Ino80c, Rprd1a, Syt4, Ammecr1l, Polr2d, Gm26533, Map3k2, Bin1, ENSMUSG00000097413,
Nrep, Gm10549, Reep5, Fam13b, Paip2, Gm50163, Cd14, Tmco6, Hars1, Hars2, Pcdhac2, BC037039, Hdac3, Rell2, Pcdh1, Ndfip1, Nr3c1, Mcc, Ccdc112, Ap3s1, Atg12, Sema6a, Dmxl1, Ppic, Adamts19,
Chsy3, Ndst1, Camk2a, Csnk1a1, ENSMUSG00000097324, Htr4, Napg, ENSMUSG00000118375, Nedd4l, Zfp532, Lman1, Gnal, Spire1, Cxxc1, Katnal2, St8sia5, ENSMUSG00000073532, Ark2c, Slc14a1, Rbfa, Ctdp1, Nfatc1, Atp9b, Zfp236, Gm10524,
Ptgr3, Gm45871, Lrp5, A930001C03Rik, Rhod, Ccs, Ccdc87, Dpp3, ENSMUSG00000118263, Sart1, ENSMUSG00000117959, Mus81, ENSMUSG00000117966, Snx32, Ovol1, ENSMUSG00000117861, Gm37376, Malat1, Syvn1, Mrpl49, Fau, Arl2, Majin, Nrxn2, Plcb3,
Dnajc4, Stip1, Plaat5, Tmem179b, B3gat3, Ahnak, Gm50343, Mir6993, Syt7, Gnaq, Gcnt1, ENSMUSG00000118047, Smc5, Ptar1, Fxn, Dock8, D930032P07Rik, Cdc37l1, Cd274, Ric1, Ermp1, ENSMUSG00000118513, Rpp30, Ppp1r3c, Myof,
Tctn3, Entpd1, Gm16027, R3hcc1l, Loxl4, Cnnm1, Gm47936, Cpn1, Chuk, Ndufb8, Nfkb2, 4833438C02Rik, Psd, Trim8, Ina, Neurl1a, Gm50339, Stn1, Sfr1, Gsto2, ENSMUSG00000092966, Itprip, Gm50402, Tcf7l2, Nrap,
Dclre1a, Nhlrc2, Tdrd1, Vwa2, Ablim1, 4930449E18Rik, Atrnl1, Pdzd8, Prlhr, Grk5, Fam171a1, ENSMUSG00000087355, Mcm10, Ccdc3, ENSMUSG00000087485, Atp5f1c, Kin, Prkcq, Trdmt1, Hacd1, Gm13330, Skida1, ENSMUSG00000086340, Mir7655, Bmi1,
Ptf1a, Ptf1aos, 4921504E06Rik, Arhgap21, Gm13375, Acbd5, Gm13415, Cacna1b, Ehmt1, Dph7, Tubb4b, Tprn, Grin1, Abca2, Traf2, Bmyc, Camsap1, Pmpca, Entr1, Dipk1b, Surf4, Stkld1, Col5a1, ENSMUSG00000085766, Gtf3c5,
Barhl1, Ntng2, 6530402F18Rik, Rapgef1, Urm1, Kyat1, Fnbp1, Ncs1, Aif1l, Bbln, Slc25a25, Naif1, Eeig1, St6galnac6, Cdk9, Mir2861, Mir3960, Angptl2, Mapkap1, Rab14, Gsn, Morn5, Ndufa8, Rc3h2, Rabgap1,
Zbtb26, Zbtb6, ENSMUSG00000108210, Olfml2a, Zeb2os, ENSMUSG00000098566, Acvr2a, Mmadhc, Gm13483, Galnt13, Gpd2, ENSMUSG00000054181, Acvr1, Upp2, Pkp4, Tanc1, Marchf7, Tank, Psmd14, Gm13565, Gca, Cobll1, ENSMUSG00000086881, Galnt3, Gm28638,
Bbs5, Fastkd1, Phospho2, Cfap210, Ssb, Itga6, Sp9, Chrna1, Atf2, Hoxd1, Agps, Prkra, Zfp385b, Ube2e3, Cerkl, Neurod1, Nckap1, Calcrl, Tfpi, Btbd18, Ptprj, Rapsn, Madd, Arfgap2, Harbi1,
Atg13, Syt13, Cd82, Traf6, Elf5, D430041D05Rik, Qser1, Them7, Mpped2, Lgr4, Ccdc34, Fmn1, Grem1, Zfp770, Meis2, ENSMUSG00000099470, Srp14, Inafm2, Bahd1, Rad51, Dnajc17, Zfyve19, Nusap1, Oip5, Ndufaf1,
Rtf1, Snap23, Haus2, Lrrc57, Cdan1, AV039307, Ttbk2, Trp53bp1, Trim69, Terb2, Patl2, Duoxa2, Duox2, Sema6d, Sppl2a, Ap4e1, Blvra, Gpat2, Kcnip3, Zfp661, Mrps5, ENSMUSG00000087528, Stk35, Atrn, ENSMUSG00000085566,
Plcb1, Snrpb2, Bfsp1, Naa20, Crnkl1, Cfap61, Kiz, Gzf1, Napb, Cst3, Gm14121, Cst7, Pygb, Abhd12, Nsfl1c, Psmf1, Rspo4, Slc52a3, Scrt2, Tcf15, Csnk2a1, Trib3, 6820408C15Rik, Zcchc3, H13,
Mcts2, Foxs1, Tspyl3, ENSMUSG00000079001, Chmp4b, Dynlrb1, Map1lc3a, Ncoa6, Uqcc1, Ergic3, 6430550D23Rik, Epb41l1, Rab5if, 5430405H02Rik, Manbal, Slc32a1, Gm14204, Gm14205, Actr5, Mafb, Gm14221, Plcg1, Zhx3, Lpin3, Gm11454,
Sdc4, Sys1, Gm14302, Gm20458, Dnttip1, Wfdc3, Snx21, Pcif1, Zmynd8, Ncoa3, Gm11464, Sulf2, Prex1, Stau1, B4galt5, Gm11476, ENSMUSG00000085914, Gm20431, Peds1, Mocs3, Dpm1, ENSMUSG00000093752, Sall4, Zfp217, Pfdn4,
Tfap2c, Bmp7, Spo11, Gm20490, Ctcfl, ENSMUSG00000087382, Vapb, Nelfcd, Sycp2, Ppp1r3d, Fam217b, Hrh3, Osbpl2, Adrm1, Mir124a-3, ENSMUSG00000098051, Arfgap1, Ppdpf, Gmeb2, Zbtb46, Zfp512b, Sox18, Tcea2, Pex2, ENSMUSG00000103848,
Zfp704, Cyp7b1, Armc1, Pde7a, ENSMUSG00000082766, ENSMUSG00000048106, Gm43672, Ect2, 1700125G22Rik, Actl6a, Ndufb5, Mrpl47, Usp13, Gm42693, Atp11b, Anxa5, 1810062G17Rik, Mir7009, Ccna2, Afg2a, Nudt6, Ankrd50, Intu, Slc25a31, Plk4,
Mfsd8, Gm2011, Sclt1, 4930577N17Rik, Gm38200, Setd7, Maml3, Gm30074, Ufm1, Alg5, Smad9, Wwtr1, Serp1, Eif2a, ENSMUSG00000106553, Med12l, Gm43570, Arhgef26, Gmps, Rsrc1, Gm25919, 4930402C01Rik, Pdgfc, Rbm46, Sfrp2,
ENSMUSG00000074513, Tmem154, Gatb, ENSMUSG00000085527, Dclk2, Etv3, Nes, Slc25a44, Arhgef2, Syt11, Gon4l, Dap3, Scamp3, Gba1, Thbs3, Efna4, ENSMUSG00000097004, Adam15, Zbtb7b, Flad1, Pygo2, Pbxip1, Hax1, Gm19710, Tpm3,
ENSMUSG00000105350, Slc27a3, Ints3, Gm16048, Ilf2, S100a6, ENSMUSG00000082826, S100a11, S100a10, Snx27, Rfx5, Psmd4, Mir8099-1, Tnfaip8l2, Sema6c, Gabpb2, Gm16740, Hormad1, Anp32e, H2ac18, Gm20634, ENSMUSG00000105610, ENSMUSG00000064796, Gm21960, Terc,
Pex11b, Gm42957, Gphr, Gja5, Sycp1, Lrig2, St7l, Capza1, Ddx20, ENSMUSG00000104835, Dram2, Cept1, Kcna3, Lamtor5, Rbm15, Strip1, ENSMUSG00000078604, Gnai3, Amigo1, Sypl2, ENSMUSG00000105961, ENSMUSG00000083462, Sort1, Celsr2, Cfap276,
Stxbp3, Henmt1, ENSMUSG00000051638, ENSMUSG00000105371, Rnpc3, Cdc14a, 1700061I17Rik, Tlcd4, ENSMUSG00000106455, Cnn3, Arhgap29, Gclm, Synpo2, Ugt8a, Rpl34, Gm42997, Npnt, Cxxc4, 1110002E22Rik, Adh7, Stpg2, Sh3glb1, Spata1, Gng5, ENSMUSG00000048652,
Ttll7, Gm43573, ENSMUSG00000105698, Gipc2, Nexn, Usp33, ENSMUSG00000106024, 5730460C07Rik, Msh4, Acadm, Negr1, ENSMUSG00000085084, Penk, ENSMUSG00000085996, Gm26436, Fam110b, Nsmaf, Chd7, Ndufaf6, ENSMUSG00000085027, Tmem67, Rbm12b2, Gm11841, Runx1t1, Pip4p2,
Pnisr, Mms22l, Ufl1, Fut9, Rragd, Pm20d2, Cnr1, Rars2, Orc3, Mob3b, Aco1, Aptx, Bag1, Chmp5, Kif24, Nudt2, Tln1, Creb3, Ccin, Clta, Grhpr, Frmpd1, Igfbpl1, Ccdc180, Galnt12,
Col15a1, Tgfbr1, Erp44, Invs, Pgap4, Rnf20, Nipsnap3b, Zfp462, Klf4, Ptpn3, Ugcg, Bspry, Hdhd3, Pole3, 4933430I17Rik, Tnc, Rasef, ENSMUSG00000085034, Snapc3, Haus6, Dennd4c, Rps6, Mllt3, Gm12631, Cdkn2a,
Dmrta1, Elavl2, Plaa, Mysm1, ENSMUSG00000086251, Hook1, 9530080O11Rik, L1td1, Foxd3, Itgb3bp, Jak1, Lepr, Prkaa2, Pcsk9, Ttc4, Ssbp3, Cdcp2, Lrrc42, Ift25, Czib, Scp2, Tut4, Orc1, Prpf38a, Zfyve9,
Txndc12, Nrdc, Atpaf1, Faah, Rad54l, Tmem69, Gpbp1l1, Dynlt4, Btbd19, Slc6a9, Dph2, Tmem125, AU022252, Ccdc30, Hivep3, Zfp69, Rlf, Bmp8b, Oxct2b, Gm17244, Hpcal4, Pabpc4, Oxct2a, Macf1, ENSMUSG00000087307,
ENSMUSG00000098760, Sf3a3, Cdca8, Airim, Zc3h12a, Lsm10, Clspn, Psmb2, AU040320, Ncdn, Gjb3, Gjb5, Khdrbs1, Srsf4, Oprd1, Gmeb1, Snora16a, Snhg12, ENSMUSG00000105911, Trnau1ap, Ahdc1, Tmem222, Slc9a1, Mir5122, Trnp1,
Nr0b2, Gpatch3, Sh3bgrl3, Slc30a2, Paqr7, Aunip, Tmem50a, 1700029M20Rik, Srsf10, Pnrc2, Cnr2, Asap3, Usp48, Eif4g3, Sh2d5, AB041806, Pla2g2c, Ubxn10, Pla2g2e, Tmco4, Iffo2, Aldh4a1, Crocc, Szrd1, Cplane2,
Spen, Ddi2, Kazn, Smarca5-ps, Gm13231, Gm13238, ENSMUSG00000082195, Gm21411, ENSMUSG00000095054, Gm13135, ENSMUSG00000081179, Mtor, Exosc10, Srm, Phf13, Zbtb48, Espn, Ttc34, Faap20, Mxra8os, 9430015G10Rik, Agrn, Fam133b, Gm43017, Gtpbp10,
Steap2, Rundc3b, Crot, ENSMUSG00000099209, Gm37153, Elapor2, Gm15734, ENSMUSG00000085352, Gm29254, Ptpn12, Tomm7, ENSMUSG00000086769, Slc4a2, Gm19088, Xrcc2, ENSMUSG00000090671, ENSMUSG00000105422, Dpp6, En2, Cnpy1, 9530036O11Rik, Lmbr1, ENSMUSG00000097561, Dnajb6, ENSMUSG00000053121,
Garem2, 3110082J24Rik, Dpysl5, Agbl5, Khk, ENSMUSG00000107265, Ift172, Zfp512, ENSMUSG00000106950, Gpn1, ENSMUSG00000107142, Gm43809, Gm10463, Ppp1cb, Gm43312, Yes1, ENSMUSG00000107277, Gm43852, Depdc5, Ywhah, Letm1, Nelfa, Nicol1, Nat8l, Nop14,
Grk4, Tada2b, Cfap184, Crmp1, Stx18, Slc2a9, Gm43184, Tapt1, Gm42984, Fam184b, 9630001P10Rik, Adgra3, Gm42460, Pgcka1, Pgm2, Gm43837, Klf3, ENSMUSG00000106205, ENSMUSG00000097640, Klhl5, Ugdh, Uchl1, Uchl1os, Shisa3, ENSMUSG00000106947,
Gabra4, Dcun1d4, Sgcb, Gm43799, Kit, Exoc1, Igfbp7, Cenpc1, ENSMUSG00000106282, Uba6, Gm9958, Cxcl1, Gm19619, Naaa, Art3, Stbd1, Fras1, Antxr2, Gm42759, ENSMUSG00000089809, Gm17092, Cds1, Ptpn13, 1700016H13Rik, Hfm1
